hereditary spherocytosis type 4
Danio rerio, Alliance of Genome Resources disease annotations

A hereditary spherocytosis that has material basis in an autosomal dominant mutation of the SLC4A1 gene on chromosome 17q21.31.

Identifier: DOID:0110919
Synonyms: hereditary spherocytosis 4; HS4; SPH4; spherocytosis type 4
Parent terms: is a autosomal dominant disease; is a hereditary spherocytosis
Evidence codes: IEA electronic annotation

Associated genes (2):
- slc4a1b (solute carrier family 4 member 1b (Diego blood group)): implicated via orthology, IEA based on SLC4A1 (Hsa), Slc4a1 (Mmu)
- slc4a1a (solute carrier family 4 member 1a (Diego blood group)): implicated via orthology, IEA based on SLC4A1 (Hsa), Slc4a1 (Mmu)
